GLRX5
Homo sapiens, miEAA, NPInter mature

microRNAs (63):
hsa-miR-200a-3p, hsa-miR-611, hsa-miR-16-2-3p, hsa-miR-136-3p, hsa-miR-449b-3p, hsa-miR-889-3p, hsa-miR-299-3p, hsa-miR-369-3p, hsa-miR-3120-3p, hsa-miR-301b-3p, hsa-miR-130a-3p, hsa-miR-527, hsa-miR-455-3p, hsa-miR-200b-3p, hsa-miR-4259, hsa-miR-627-5p, hsa-miR-593-3p, hsa-miR-542-3p, hsa-miR-4310, hsa-miR-555, hsa-miR-1256, hsa-miR-152-3p, hsa-miR-103a-2-5p, hsa-miR-301a-3p, hsa-miR-34a-3p,
hsa-miR-148b-3p, hsa-miR-107, hsa-miR-518a-3p, hsa-miR-887-3p, hsa-miR-888-3p, hsa-miR-205-3p, hsa-miR-410-3p, hsa-miR-655-3p, hsa-miR-545-3p, hsa-miR-148a-3p, hsa-miR-4269, hsa-miR-1914-3p, hsa-miR-338-3p, hsa-miR-1179, hsa-miR-4268, hsa-miR-487a-3p, hsa-miR-33a-3p, hsa-miR-195-3p, hsa-miR-15b-3p, hsa-miR-186-3p, hsa-miR-3163, hsa-miR-600, hsa-miR-33b-3p, hsa-miR-140-3p, hsa-miR-450a-5p,
hsa-miR-3175, hsa-miR-34c-3p, hsa-miR-3131, hsa-miR-449a, hsa-miR-4295, hsa-miR-130b-3p, hsa-miR-454-3p, hsa-miR-143-3p, hsa-miR-183-3p, hsa-miR-590-3p, hsa-miR-767-3p, hsa-miR-3182, hsa-miR-3119
